Pathway: iron efflux pathway
Species: Homo sapiens
Database: Rat Genome Database Pathway Ontology annotations
Description: A single system is involved in the efflux of iron from many cell types. As the iron crossing the membrane is the ferrous Fe(II), several oxidases carry out the formation of ferric Fe(III) which can be bound by the transferrin carrier.
Identifier: PW:0002632
Parent terms: is a iron transport pathway
Evidence codes: TAS traceable author statement

Genes annotated directly (4):
- CP (ceruloplasmin): TAS PMID:26437604
- HAMP (hepcidin antimicrobial peptide): TAS PMID:26437604
- HEPH (hephaestin): TAS PMID:26437604
- SLC40A1 (solute carrier family 40 member 1): TAS PMID:26437604
